pericentric heterochromatin
Homo sapiens, Harmonizome dataset GO Cellular Component Annotations 2023

Heterochromatin that is located adjacent to the CENP-A rich centromere 'central core' and characterized by the modified histone H3K9me3. (Gene Ontology, GO_0005721)

Link: http://amigo.geneontology.org/amigo/term/GO:0005721
Set type: cellular component
Association: gene-cellular component associations from curated gene annotations
Measurement: association by literature curation

Genes (22):
- ATRX (ATRX chromatin remodeler)
- BAZ1A (bromodomain adjacent to zinc finger domain 1A)
- BAZ1B (bromodomain adjacent to zinc finger domain 1B)
- CBX1 (chromobox 1)
- CBX3 (chromobox 3)
- CBX5 (chromobox 5)
- CENPC (centromere protein C)
- CHRAC1 (chromatin accessibility complex subunit 1)
- FLYWCH1 (FLYWCH-type zinc finger 1)
- HELLS (helicase, lymphoid specific)
- IKZF1 (IKAROS family zinc finger 1)
- INCENP (inner centromere protein)
- KMT5C (lysine methyltransferase 5C)
- LRWD1 (leucine rich repeats and WD repeat domain containing 1)
- MACROH2A1 (macroH2A.1 histone)
- NCAPD3 (non-SMC condensin II complex subunit D3)
- POLE3 (DNA polymerase epsilon 3, accessory subunit)
- SIRT6 (sirtuin 6)
- SMARCA5 (SNF2 related chromatin remodeling ATPase 5)
- SNAI1 (snail family transcriptional repressor 1)
- UHRF2 (ubiquitin like with PHD and ring finger domains 2)
- ZNF618 (zinc finger protein 618)
